# GOBP_CHEMOKINE_C_C_MOTIF_LIGAND_21_SIGNALING_PATHWAY

Organism: Mus musculus
Source: MSigDB 2026.2.Mm, GO biological process

chemokine (C-C motif) ligand 21 signaling pathway

Members (5):
Ccl21a Ccl21b Ccr7 Oxsr1 Wnk1

Exact source: GO:0038116
